Organism: Arabidopsis thaliana
Source: AGRIS AtRegNet

Confirmed direct targets, PMID 25533953 (1):
- VND7 (vascular related NAC-domain protein 7)

Transcription factor: AT1G32360
